# nuclear rna export factor complex

Organism: Homo sapiens
Source: Harmonizome dataset COMPARTMENTS Text-mining Protein Localization Evidence Scores
Set type: cellular component
Association: protein-cellular component associations from automated text-mining of biomedical literature
Measurement: association by text-mining

A protein complex that contains two proteins (know in several organisms, including Drosophila, as NXF1 and NXF2) and is required for the export of the majority of mRNAs from the nucleus to the cytoplasm; localized in the nucleoplasm and at both the nucleoplasmic and cytoplasmic faces of the nuclear pore complex; shuttles between the nucleus and the cytoplasm. (Gene Ontology, GO_0042272)

Genes (35):
- NXF3 (nuclear RNA export factor 3)
- NXF2B (nuclear RNA export factor 2B)
- NXF2 (nuclear RNA export factor 2)
- NPAS4 (neuronal PAS domain protein 4)
- NXF1 (nuclear RNA export factor 1)
- NXF5 (nuclear RNA export factor 5)
- NUTF2 (nuclear transport factor 2)
- NXT1 (nuclear transport factor 2 like export factor 1)
- NXT2 (nuclear transport factor 2 like export factor 2)
- RAE1 (ribonucleic acid export 1)
- XPOT (exportin for tRNA)
- IWS1 (interacts with SUPT6H, CTD assembly factor 1)
- XPO1 (exportin 1)
- THOC5 (THO complex subunit 5)
- HNRNPA3 (heterogeneous nuclear ribonucleoprotein A3)
- THOC1 (THO complex subunit 1)
- NUP85 (nucleoporin 85)
- NR1D1 (nuclear receptor subfamily 1 group D member 1)
- NAB2 (NGFI-A binding protein 2)
- NMD3 (NMD3 ribosome export adaptor)
- TASP1 (taspase 1)
- RNPS1 (RNA binding protein with serine rich domain 1)
- MAGOHB (mago homolog B, exon junction complex subunit)
- MAGOH (mago homolog, exon junction complex subunit)
- TREX2 (three prime repair exonuclease 2)
- DDX5 (DEAD-box helicase 5)
- KIF17 (kinesin family member 17)
- SUPT6H (SPT6 homolog, histone chaperone and transcription elongation factor)
- USF2 (upstream transcription factor 2, c-fos interacting)
- HNRNPA1 (heterogeneous nuclear ribonucleoprotein A1)
- DLG3 (discs large MAGUK scaffold protein 3)
- NUP214 (nucleoporin 214)
- HNRNPK (heterogeneous nuclear ribonucleoprotein K)
- JAG2 (jagged canonical Notch ligand 2)
- DDX19B (DEAD-box helicase 19B)
